Organism: Homo sapiens
Source: Harmonizome dataset DISEASES Text-mining Gene-Disease Association Evidence Scores
Set type: disease
Association: gene-disease associations from automated text-mining of biomedical literature
Measurement: association by text-mining

Genes (497):
ABCB11, ALPG, ALPP, ALPL, ABCB4, ATP8B1, NR1H4, GGT1, SLC10A1, SLC25A13, GOT1, GOT2, ABCC2, CYP7A1, VPS33B, SLCO1C1, ALB, ABCC3, ABCC4, SLCO4A1, GGT2P, NR1I3, SLCO1B1, NR1I2, F2,
SLC10A2, NR0B2, VIPAS39, NT5E, JAG1, LCAT, GPBAR1, UTP4, LAP3, TNF, DNAH8, HSD3B7, BCS1L, TJP1, ABCG8, CYP8B1, SLC51A, CCK, BAAT, MARS1, AQP8, BCHE, SLC51B, ABCG5, KRT7,
AFP, SLCO1A2, SOD2, GCG, CAT, OCLN, CD79A, UGT1A5, TGFB1, SLC22A8, DHRS9, RAB11A, SCTR, SLC25A37, IL6, CYP3A4, UGT1A1, HNF1B, SLCO1B3, UGT1A3, KRT19, RXRA, TJP2, TTR, FGF19,
SERPINA1, PCNA, ASS1, ABCB1, HIVEP1, GSTA2, PRLR, SORD, MRPS7, UGT1A4, GSTA1, GPX5, GPX4, GPX1, GSTA3, GSTA4, ENPP2, SLC23A1, DGUOK, CFC1, SST, CLDN1, UGT2B4, CASP3, CP,
CYP27A1, UGT1A10, AKR1D1, CLDN7, UGT1A7, GUSB, GPT2, ONECUT1, HNF1A, INS, UGT1A8, SLC22A7, UGT1A6, IL1B, UGT1A9, MPO, HAL, GOT1L1, NCAM1, CFTR, DECR1, SLC35A2, ATP8B2, CDC50B, CYP2B6,
CD4, BAX, SLCO2B1, SLC22A1, LPA, ABCG2, RELT, FECH, SULT2A1, HNF4A, PER2, TIMP1, SCO1, CCN2, ICAM1, SQOR, CASP8, ATP8B3, DNTT, ABCC1, CRP, PPARA, APOB, HP, B3GAT2,
ANPEP, TJP3, GSR, HPR, XPNPEP1, IGF1, ADD3, NOTCH2, NOTCH2NLA, PENK, SLC27A5, SERPINC1, SLC45A2, OTC, RNASEH2A, ATP8B4, ABO, RBMY1A1, LPCAT3, NPC1, LPCAT1, BLVRA, RFX6, KIAA0586, RDX,
LPCAT2, FTH1, FTL, MPV17, CD68, PAPSS2, GALK1, SRPK3, SYP, FN1, SIK3, SLC4A2, POMC, APOE, IL2RA, ALPI, CLDN12, KHDRBS3, VDR, GJB6, HLA-C, NISCH, KCNIP4, MGAM, MARCHF6,
PPIG, KRT8, HGS, CLDN4, EDN1, MIR1273D, SCD, HAMP, TLR4, F3, UGT3A1, BBS2, FABP6, CELA1, BGLAP, PER3, PER1, HMOX1, GPT, CELA3B, HADHA, GSS, AKT1, PLG, AKR7A3,
AP1S1, HEXD, ACP3, KRT18, CYP1A2, LIPC, ATP8A1, CYP7B1, ERP29, JUN, ALDOC, PEX14, IL2, MNT, ESR1, PPY, SPP1, MMP2, POR, PTGIR, ATP11C, NPC2, GRP, ALG8, SMAD2,
SMAD3, GP1BA, SLC6A7, ENTPD3, PHF20, APOC3, SSR4, VPS33A, ATP8A2, NFIA, FSCN1, MCF2L, MET, SLCO3A1, APOA1, CAPN7, CXCL8, CABIN1, EXOC7, FADD, CPLX3, GAST, COASY, NFIB, NR1H3,
PLXNB3, CYP2E1, CYB5A, IFNA2, PDIA4, INHBC, PEMT, NT5C3A, NBEAL2, COX17, EDA, SLC22A6, LIN37, NPPA, GPC1, PTH, HHAT, CHGA, CETP, GCFC2, GRB2, ALDOB, ZC3H12D, PIDD1, IFNA1,
KIFC3, TBXA2R, CCL2, CEACAM1, RAB3D, ACTB, AK7, MMD2, NFE2L2, F13A1, NPS, MX1, GFM1, TNFRSF21, MAT2A, CUTA, CDIPT, PKM, SERAC1, CCBE1, IGLV1-47, LDOC1, CRH, PPARG, ESR2,
FASLG, NR3C1, HLA-B, SLC6A20, XYLT2, BLOC1S3, NTS, PPFIBP2, API5, MAN1A1, LHX2, MASP1, HPCA, SLC35B4, AQP9, HLX, MT1A, FCGBP, TLR3, RYBP, STX3, SMARCA1, ALDOA, AFDN, GCOM1,
TLR7, PKHD1, ATOX1, FADS1, MYO5B, IL1RAP, PPP2R2A, GPR176, TES, HLA-DPA1, GPI, IGFBP3, CPS1, BPI, HES1, TPGS2, S100A4, GPR35, GNAI3, TIMP2, TLR8, GHR, PPP2R2B, ITPR2, SEC23B,
MMP7, LIFR, SMPD3, LIN9, RRAS, PAOX, XPR1, IGFBP2, PAAF1, F7, FOXA2, PTDSS1, MUC6, ZFPM2, TNFSF10, CLEC3B, ID4, HLA-DPB1, PEX2, ANGPTL7, PTER, PTPRF, IRF9, DMRTA1, ITGB2,
CDH4, SLC26A6, PEG3, GAK, TTC34, MUC2, TNFRSF12A, SPINT1, ADGRL4, PRKCZ, FOXF1, ENTPD1, BTD, CCDC27, PTPRE, MKI67, IGFBP1, TUBGCP4, GABRD, RIGI, MBD4, MIR22, VCAM1, PTAFR, CXCL10,
SYVN1, AFM, MUC5B, GABRA2, DLAT, SLC50A1, AGL, TFAM, OPCML, INF2, NF1, CARM1, CA2, EPHX1, POLB, HLA-A, AP1M2, GALT, MFN1, C3AR1, ADRA1D, CA3, SOX17, PGRMC1, PRSS21,
SEMA6C, ENO2, INVS, PEG10, SELE, DVL2, RBP1, SGO1, NAAA, NTM, MFN2, AP2M1, HOPX, HGFAC, TMPRSS15, KRT20, UPP1, THEM4, AZU1, DHCR24, ACTG1, ERAS, CCL25, PLD2, DCLK1,
REN, RIPK4, GRHL1, MIR137, CDK11A, USF2, LAMC2, GBE1, PPARGC1B, CSH1, MMP9, STAT1, KRAS, SHC3, LIG1, NDUFS4, IL12B, IGLV3-10, HLA-E, TFRC, CSH2, SMAD4

Gene list: cholestasis
